caudate nucleus development
Macaca mulatta, Gene Ontology annotations

The progression of the caudate nucleus over time from its initial formation until its mature state. The caudate nucleus is the C-shaped structures of the striatum containing input neurons involved with control of voluntary movement in the brain.

Identifier: GO:0021757
Parent terms: is a neural nucleus development; part of striatum development
Aspect: biological process
Evidence codes: IEA electronic annotation; ISS sequence or structural similarity

Genes annotated directly (1):
- FOXP2 (forkhead box P2): involved in, IEA; ISS
